mir91
Homo sapiens, Harmonizome dataset GeneRIF Biological Term Annotations

Set type: biological term
Association: gene-biological term associations from literature-supported statements describing functions of genes
Measurement: association by literature curation

Genes (10):
RARB, MIR9-2, MIR9-1, MIR34B, MIR210, MIR9-3, MIR200B, MIR137, BCL6, PRDM1
